Organism: Homo sapiens
Source: CellMarker 2.0
Tissue: Retina
Condition: normal

Marker genes (2):
- DLL4 (delta like canonical Notch ligand 4): experiment (PMID 31976858)
- CXCR4 (C-X-C motif chemokine receptor 4): experiment (PMID 31976858)

Cell type: Tip cell, Retina
Papers: A regulatory microRNA network controls endothelial cell phenotypic switch during sprouting angiogenesis. eLife 2020 (PMID 31976858)
